Organism: Homo sapiens
Source: miEAA, TransmiR Transcription factors precursor

microRNAs (256):
hsa-mir-6806, hsa-mir-635, hsa-mir-4534, hsa-mir-636, hsa-mir-3142, hsa-mir-4771-2, hsa-mir-6820, hsa-mir-200b, hsa-mir-6729, hsa-mir-1908, hsa-mir-151a, hsa-mir-1843, hsa-mir-3115, hsa-mir-3188, hsa-mir-1296, hsa-mir-6754, hsa-mir-1307, hsa-mir-4706, hsa-mir-6075, hsa-mir-3909, hsa-mir-4525, hsa-mir-301a, hsa-mir-132, hsa-mir-301b, hsa-mir-7110,
hsa-mir-140, hsa-mir-5582, hsa-mir-877, hsa-mir-4315-1, hsa-mir-590, hsa-mir-29c, hsa-mir-424, hsa-mir-6855, hsa-mir-548t, hsa-mir-4451, hsa-mir-10396a, hsa-mir-6878, hsa-mir-4672, hsa-mir-3137, hsa-mir-6822, hsa-mir-4660, hsa-mir-4512, hsa-mir-933, hsa-mir-4518, hsa-mir-15b, hsa-mir-6739, hsa-mir-6124, hsa-mir-4647, hsa-mir-4263, hsa-mir-3155b,
hsa-mir-4688, hsa-mir-10392, hsa-mir-185, hsa-mir-492, hsa-mir-200a, hsa-mir-16-2, hsa-mir-4800, hsa-mir-23b, hsa-mir-6516, hsa-mir-6125, hsa-mir-6840, hsa-mir-6778, hsa-mir-939, hsa-mir-4420, hsa-mir-4482, hsa-mir-3130-2, hsa-mir-5704, hsa-mir-92a-1, hsa-mir-548v, hsa-mir-6844, hsa-mir-4673, hsa-mir-3193, hsa-mir-19a, hsa-mir-5047, hsa-mir-4531,
hsa-mir-4674, hsa-mir-4727, hsa-mir-429, hsa-mir-3165, hsa-mir-940, hsa-mir-3651, hsa-mir-6780b, hsa-mir-146b, hsa-mir-5004, hsa-mir-1322, hsa-mir-30d, hsa-mir-3680-1, hsa-mir-1278, hsa-mir-628, hsa-mir-6742, hsa-mir-6812, hsa-mir-3186, hsa-mir-146a, hsa-mir-7109, hsa-mir-6790, hsa-mir-6851, hsa-mir-18a, hsa-mir-6882, hsa-mir-6884, hsa-mir-3618,
hsa-mir-101-2, hsa-mir-6508, hsa-mir-22, hsa-mir-593, hsa-mir-5700, hsa-mir-6800, hsa-mir-339, hsa-mir-4765, hsa-mir-6883, hsa-mir-9-3, hsa-mir-6758, hsa-mir-7856, hsa-mir-320a, hsa-mir-1236, hsa-mir-3146, hsa-mir-6863, hsa-mir-604, hsa-mir-29b-2, hsa-mir-6079, hsa-mir-6885, hsa-mir-449b, hsa-mir-106b, hsa-mir-6081, hsa-mir-6762, hsa-mir-7976,
hsa-mir-938, hsa-mir-5088, hsa-mir-4477a, hsa-mir-5682, hsa-mir-133a-2, hsa-mir-6836, hsa-mir-6726, hsa-mir-3648-2, hsa-mir-6719, hsa-mir-759, hsa-mir-3939, hsa-mir-4665, hsa-mir-1200, hsa-mir-1303, hsa-mir-7705, hsa-mir-499a, hsa-mir-6889, hsa-mir-21, hsa-mir-3916, hsa-mir-422a, hsa-mir-6775, hsa-mir-449a, hsa-mir-4425, hsa-mir-611, hsa-mir-6834,
hsa-mir-643, hsa-mir-3064, hsa-mir-2278, hsa-mir-6733, hsa-mir-5187, hsa-mir-6768, hsa-mir-6893, hsa-mir-942, hsa-mir-6776, hsa-mir-27b, hsa-mir-3192, hsa-mir-3654, hsa-mir-3917, hsa-mir-6849, hsa-mir-4761, hsa-mir-8055, hsa-mir-6783, hsa-mir-3160-1, hsa-mir-6070, hsa-mir-3691, hsa-mir-548d-1, hsa-mir-544b, hsa-mir-1291, hsa-mir-661, hsa-mir-6735,
hsa-mir-4258, hsa-mir-3128, hsa-mir-4747, hsa-mir-3913-1, hsa-mir-609, hsa-mir-8089, hsa-mir-93, hsa-mir-6816, hsa-mir-6862-1, hsa-mir-4256, hsa-mir-3122, hsa-mir-4730, hsa-mir-449c, hsa-mir-12136, hsa-mir-6831, hsa-mir-3150a, hsa-mir-7-3, hsa-mir-5697, hsa-mir-8075, hsa-mir-4485, hsa-mir-126, hsa-mir-4448, hsa-mir-19b-1, hsa-mir-3163, hsa-mir-1301,
hsa-mir-454, hsa-mir-6839, hsa-mir-212, hsa-mir-3912, hsa-mir-3158-1, hsa-mir-1181, hsa-mir-34a, hsa-mir-6780a, hsa-mir-3655, hsa-mir-1302-3, hsa-mir-3609, hsa-mir-4315-2, hsa-mir-8057, hsa-mir-17, hsa-mir-24-1, hsa-mir-548l, hsa-mir-4659a, hsa-mir-550a-3, hsa-mir-3913-2, hsa-mir-4756, hsa-mir-6859-3, hsa-mir-503, hsa-mir-4723, hsa-mir-6825, hsa-mir-25,
hsa-mir-6862-2, hsa-mir-3677, hsa-mir-6869, hsa-mir-1972-1, hsa-mir-548f-3, hsa-mir-6873, hsa-mir-3155a, hsa-mir-554, hsa-mir-1-1, hsa-mir-648, hsa-mir-7850, hsa-mir-1302-10, hsa-mir-7112, hsa-mir-3680-2, hsa-mir-937, hsa-mir-6757, hsa-mir-4657, hsa-mir-20a, hsa-mir-1234, hsa-mir-30b, hsa-mir-7161, hsa-mir-1183, hsa-mir-4685, hsa-mir-130b, hsa-mir-1306,
hsa-mir-6782, hsa-mir-5696, hsa-mir-1972-2, hsa-mir-3657, hsa-mir-5698, hsa-mir-650

microRNA set: HDAC1
